# 21205295-TableS2

Organism: Homo sapiens
Source: Harmonizome dataset GeneSigDB Published Gene Signatures
Set type: PubMedID
Association: gene-PubMedID associations by PubMedID of publication reporting gene signature
Measurement: association by data aggregation

Genes (108):
- ADRB2 (adrenoceptor beta 2)
- AGER (advanced glycosylation end-product specific receptor)
- AHR (aryl hydrocarbon receptor)
- APBA2 (amyloid beta precursor protein binding family A member 2)
- APLP1 (amyloid beta precursor like protein 1)
- APP (amyloid beta precursor protein)
- ASCL1 (achaete-scute family bHLH transcription factor 1)
- ATF5 (activating transcription factor 5)
- BCL2 (BCL2 apoptosis regulator)
- BMP2 (bone morphogenetic protein 2)
- BMP4 (bone morphogenetic protein 4)
- BMP7 (bone morphogenetic protein 7)
- CACNA1A (calcium voltage-gated channel subunit alpha1 A)
- CD24 (CD24 molecule)
- CDH2 (cadherin 2)
- CDK5R1 (cyclin dependent kinase 5 regulatory subunit 1)
- CDKN1B (cyclin dependent kinase inhibitor 1B)
- CDKN2A (cyclin dependent kinase inhibitor 2A)
- CHRM1 (cholinergic receptor muscarinic 1)
- CIT (citron rho-interacting serine/threonine kinase)
- CNTF (ciliary neurotrophic factor)
- CRMP1 (collapsin response mediator protein 1)
- CSPG5 (chondroitin sulfate proteoglycan 5)
- DAGLA (diacylglycerol lipase alpha)
- DLL3 (delta like canonical Notch ligand 3)
- DOC2A (double C2 domain alpha)
- DOK4 (docking protein 4)
- DRD2 (dopamine receptor D2)
- EFNA1 (ephrin A1)
- EFNA5 (ephrin A5)
- EGF (epidermal growth factor)
- ENC1 (ectodermal-neural cortex 1)
- EPHA2 (EPH receptor A2)
- EPHB2 (EPH receptor B2)
- ERBB2 (erb-b2 receptor tyrosine kinase 2)
- FAIM (Fas apoptotic inhibitory molecule)
- FGF1 (fibroblast growth factor 1)
- FGF18 (fibroblast growth factor 18)
- FGFR1 (fibroblast growth factor receptor 1)
- FGFR3 (fibroblast growth factor receptor 3)
- FLNA (filamin A)
- GHRL (ghrelin and obestatin prepropeptide)
- GMNN (geminin DNA replication inhibitor)
- GRIP1 (glutamate receptor interacting protein 1)
- HAP1 (huntingtin associated protein 1)
- HDAC9 (histone deacetylase 9)
- HES1 (hes family bHLH transcription factor 1)
- HES5 (hes family bHLH transcription factor 5)
- HES6 (hes family bHLH transcription factor 6)
- HEY1 (hes related family bHLH transcription factor with YRPW motif 1)
- HEY2 (hes related family bHLH transcription factor with YRPW motif 2)
- HHIP (hedgehog interacting protein)
- HMGB2 (high mobility group box 2)
- HOXA1 (homeobox A1)
- ID3 (inhibitor of DNA binding 3)
- ID4 (inhibitor of DNA binding 4)
- IGSF9 (immunoglobulin superfamily member 9)
- ITM2B (integral membrane protein 2B)
- KITLG (KIT ligand)
- KNDC1 (kinase non-catalytic C-lobe domain containing 1)
- LAMA2 (laminin subunit alpha 2)
- LHX1 (LIM homeobox 1)
- LST1 (leukocyte specific transcript 1)
- LY6H (lymphocyte antigen 6 family member H)
- MAOA (monoamine oxidase A)
- MAP2 (microtubule associated protein 2)
- MAPT (microtubule associated protein tau)
- MXD3 (MAX dimerization protein 3)
- MYCN (MYCN proto-oncogene, bHLH transcription factor)
- MYO6 (myosin VI)
- NCAM1 (neural cell adhesion molecule 1)
- NEU3 (neuraminidase 3)
- NF1 (neurofibromin 1)
- NFATC2 (nuclear factor of activated T cells 2)
- NFATC4 (nuclear factor of activated T cells 4)
- NOTCH1 (notch receptor 1)
- NOVA1 (NOVA alternative splicing regulator 1)
- NRP1 (neuropilin 1)
- OLFM1 (olfactomedin 1)
- PAFAH1B3 (platelet activating factor acetylhydrolase 1b catalytic subunit 3)
- PAK1 (p21 (RAC1) activated kinase 1)
- PLXNA3 (plexin A3)
- PRKG1 (protein kinase cGMP-dependent 1)
- PTN (pleiotrophin)
- RB1 (RB transcriptional corepressor 1)
- RBL1 (RB transcriptional corepressor like 1)
- SCARF1 (scavenger receptor class F member 1)
- SCN8A (sodium voltage-gated channel alpha subunit 8)
- SEMA3A (semaphorin 3A)
- SEMA3D (semaphorin 3D)
- SEMA5A (semaphorin 5A)
- SERPINF1 (serpin family F member 1)
- SHH (sonic hedgehog signaling molecule)
- SIM2 (SIM bHLH transcription factor 2)
- SLIT2 (slit guidance ligand 2)
- SMO (smoothened, frizzled class receptor)
- SOD1 (superoxide dismutase 1)
- SOX11 (SRY-box transcription factor 11)
- SOX2 (SRY-box transcription factor 2)
- SPRR1A (small proline rich protein 1A)
- STMN3 (stathmin 3)
- TGFB2 (transforming growth factor beta 2)
- THBS4 (thrombospondin 4)
- VEGFA (vascular endothelial growth factor A)
- VIM (vimentin)
- VLDLR (very low density lipoprotein receptor)
- WNT3 (Wnt family member 3)
- XRCC6 (X-ray repair cross complementing 6)

Study: PMID:21205295
Link: http://genesigdb.org/genesigdb/signaturedetail.jsp?signatureId=21205295-TableS2
